Organism: Homo sapiens
Source: Enrichr library ARCHS4 IDG Coexp
Set type: genes whose expression correlates most with the named gene across public RNA-seq samples
Resource: http://amp.pharm.mssm.edu/archs4

Genes (299):
RORB, TMEM114, HYCC1, MLLT11, MYL11, FBXO21, DRD4, SOX11, RAX2, RHO, DRD2, ZNF140, PLCD4, RP11-310H4.6, FOXP2, DPPA4, PGAP1, C6orf62, PDE6A, ATXN3, C4orf51, TMEFF2, PDE6B, ZNF844, CRYBB2P1,
CTD-2228K2.2, SCART1, MIPOL1, ADAM32, GLB1L2, PCBP3, CABP5, RGS9BP, ZNF670-ZNF695, CDHR1, STK33, RP11-11M20.2, RP11-15J10.8, NR2E3, ERVMER34-1, CAMK4, RP11-777F6.3, NPAP1, MYMK, HSPB3, NUP210P3, RP11-371E8.4, ARMH2, TBCK, ELAVL4,
AL023806.1, RP11-562A8.1, WDPCP, MBL1P, MUC22, ZNF385A, PHF14, FZD3, PCDHB16, TEX14BP, UGGT2, FBXO15, SHLD2P2, PDZRN4, LLPHP2, RP11-777B9.4, UNC13C, C1orf52, ERV3-1, TULP1, PLPPR5, TMEM167A, AL356289.1, GUCA1B, TNNT2,
GNB3, IGFL4, UBE2V2, MYBPH, RP11-284B18.3, ZNF84, PDE6C, RBP3, RP11-749H20.3, VASH2, EN1, UNC119, PRPH2, PDE6G, RP11-240B13.2, HSPB2, CCDC90B, SAG, SLC24A1, ANO2, ZNF833P, ZNF260, RP11-577N1.2, GSG1, HDAC2,
MYO3B, CTD-2554C21.2, RP11-546B8.6, CIR1P1, SLC18A1, RP11-956A19.1, PDC, TAFA3, AC012454.4, RIMS2, AIPL1, TUBA1A, FDFT1, PLET1, HSF2, STARD6, KCNB1, HNRNPH2, RDH8, LRRTM4, NEUROG3, PCBP4, ANKEF1, CCDC24, PRCD,
USP17L7, ZNF559-ZNF177, LRIT2, RGR, TMEM182, NREP, RPAP2, CTD-2298J14.1, RP11-529A4.4, TEX9, GPR179, CSNK1A1P1, ENO1P2, USH2A, FOXD4L1, LHFPL4, ARR3, RP1, DBF4P1, CNGB1, SULT1C5P, MTCO1P1, CFAP69, PABPC1P2, GUCY2D,
GNGT1, ABCG4, CPLX4, HNRNPH1, SLC25A6P3, AC022182.2, ARK2C, AC009133.23, CXADR, MAGED4B, RIIAD1, ANKRD36BP1, DPF1, GARIN5A, SHISA9, ACTC1, ZNF536, MROH2B, MTND5P1, SAMD7, AL360294.1, AC002056.3, MAK, GSTA4, CDH2,
HCN1, ELMOD1, KCNMB4, CCDC169, GUCA1A, RP11-176H8.3, GUCA1C, PPARGC1B, RP11-306K13.1, GDAP1, CPLX3, ABCA4, RPSAP43, ZNF26, RDH12, SPTBN5, SIX6, PRSS37, RP11-277E18.2, EXOC5, CYP46A1, CABP4, GRK1, NAV3, NRCAM,
RPL35P6, NEUROD4, RIPPLY3, RP11-359H18.2, HTRA4, FAM228B, CPSF4L, HIGD1C, AC013470.6, PDE6H, EIF4HP2, NRL, RS1, ITGAD, SPATA6L, SSBP2, TERF1, HMGB1P24, ORC4, SKIL, GABRA3, RP11-488C13.1, PHF21B, REXO1L1P, GPR82,
RP1L1, EPB41L4A, TNNI1, SGIP1, ZMAT4, LAMP5, DPP10, TLCD5, ARFIP1, CNGA1, AKR1B15, LRAT, NDUFB1P1, ZSCAN23, MAPK8, FER, ESRRB, VSX2, RLBP1, PCDHB12, PCARE, RANBP17, BTF3L4, TIA1, CTAGE3P,
KLHL30, DCC, IMPG2, VDAC1P13, DSCAML1, SLC16A14, CHEK2P2, PBX3, FGF13, CRMP1, DEFB103A, CCDC122, RCVRN, LINC02881, MAGED4, CACNA1F, NCBP2, MYBPHL, NOPCHAP1, KLHL1, GAD1, RP11-325P15.2, ACVR2A, GNAT1, RTBDN,
ASS1P12, ADAM3B, SMARCA5, CHRNA1, ROM1, MAP2, SRMP2, KCNV2, SRP9, CRX, CYP2G1P, CBX3P3, BOLA3P4, RP11-15H20.8, GADL1, PSMA2P3, NOVA1, CCDC88A, TMEM132B, RP11-321A17.3, SSPOP, DEFB103B, SLC1A7, ANKRD33

Set: GABRR1 IDG ionchannel ARCHS4 coexpression
